Organism: Arabidopsis thaliana
Source: Gene Ontology annotations
Aspect: cellular component
Evidence codes: IBA biological aspect of ancestor; IEA electronic annotation; IPI physical interaction; ISS sequence or structural similarity; NAS non-traceable author statement

Genes annotated directly (29):
- SWI3C (SWITCH/sucrose nonfermenting 3C): part of, NAS PMID:36471048; ISS PMID:12140326
- BRM (transcription regulatory protein SNF2): part of, NAS PMID:36471048
- ARP7 (actin-related protein 7): part of, NAS PMID:36471048
- SWI3A (SWITCH/sucrose nonfermenting 3A): part of, NAS PMID:36471048; ISS PMID:12140326
- AT5G55040 (DNA-binding bromodomain-containing protein): part of, IPI with SWI3C, CHC1 PMID:34327319; IPI with CHC1 PMID:34327319
- AT5G55210 (uncharacterized protein): part of, NAS PMID:36471048
- SYD (P-loop containing nucleoside triphosphate hydrolases superfamily protein): part of, NAS PMID:36471048
- AT1G76380 (DNA-binding bromodomain-containing protein): part of, IPI with SWI3C, CHC1 PMID:34327319; IPI with CHC1 PMID:34327319
- AN3 (SSXT family protein): part of, NAS PMID:36471048
- SWI3B (switch subunit 3): part of, NAS PMID:36471048; ISS PMID:12140326
- AT3G20280 (RING/FYVE/PHD zinc finger superfamily protein): part of, NAS PMID:36471048
- AT5G07980 (dentin sialophosphoprotein-like protein): part of, NAS PMID:36471048
- SHH2 (DNA-BINDING TRANSCRIPTION FACTOR 2): part of, NAS PMID:36471048
- AT5G17510 (mediator of RNA polymerase II transcription subunit-like protein): part of, NAS PMID:36471048; IBA
- ARP4 (actin-related protein 4): part of, NAS PMID:36471048; IBA
- AT1G20670 (DNA-binding bromodomain-containing protein): part of, IPI with SWI3C, CHC1 PMID:34327319; NAS PMID:36471048
- AT3G52100 (RING/FYVE/PHD-type zinc finger family protein): part of, NAS PMID:36471048
- GIF3 (GRF1-interacting factor 3): part of, NAS PMID:36471048
- CHR23 (homeotic protein regulator): part of, NAS PMID:36471048
- AT1G32730 (electron carrier/iron ion-binding protein): part of, NAS PMID:36471048
- BSH (transcription regulatory protein SNF5, putative (BSH)): part of, NAS PMID:36471048
- GIF2 (GRF1-interacting factor 2): part of, NAS PMID:36471048
- AT3G03460 (mediator of RNA polymerase II transcription subunit-like protein): part of, IPI with BRM PMID:32747760; NAS PMID:36471048; IBA
- ATCHR12 (SNF2/Brahma-type chromatin-remodeling protein CHR12): part of, NAS PMID:36471048
- CHB3 (DNA-binding family protein): part of, NAS PMID:36471048
- CHC1 (SWIB/MDM2 domain superfamily protein): part of, NAS PMID:36471048; IBA
- AT5G07940 (dentin sialophosphoprotein-like protein): part of, NAS PMID:36471048
- PIE1 (SNF2 domain-containing protein / helicase domain-containing protein): part of, ISS PMID:12837955
- LFR (ARM repeat superfamily protein): part of, NAS PMID:36471048; IEA; IBA

GO term: SWI/SNF complex
A SWI/SNF-type complex that contains 8 to 14 proteins, including both conserved (core) and nonconserved components; contains the ATPase product of the yeast SNF2 or mammalian SMARCA4/BAF190A/BRG1 gene, or an ortholog thereof.
Identifier: GO:0016514
Synonyms: SWI-SNF complex
Parent terms: is a SWI/SNF superfamily-type complex
